alpha-1,4-glucan glucosyltransferase (UDP-glucose donor) activity
Candidozyma auris, Gene Ontology annotations

Catalysis of the reaction: [(1->4)-alpha-D-glucosyl](n) + UDP-alpha-D-glucose = [(1->4)-alpha-D-glucosyl](n+1) + H+ + UDP.

Identifier: GO:0004373
Synonyms: glycogen (starch) synthetase activity; glyucogen (starch) synthase activity
Parent terms: is a alpha-1,4-glucan glucosyltransferase (NDP-glucose donor) activity; is a UDP-glucosyltransferase activity
Aspect: molecular function
Evidence codes: IEA electronic annotation

Genes annotated directly (1):
- CJI97_001045: enables, IEA
